# TBP-class protein binding

Organism: Rattus norvegicus
Source: Gene Ontology annotations
Aspect: molecular function
Evidence codes: IBA biological aspect of ancestor; IDA direct assay; IEA electronic annotation; IPI physical interaction; ISO sequence orthology

Binding to a member of the class of TATA-binding proteins (TBP), including any of the TBP-related factors (TRFs).

Genes annotated directly (16):
- Brf1 (BRF1 general transcription factor IIIB subunit): enables, IEA
- Brf2 (BRF2 general transcription factor 3B subunit): enables, IBA
- Gtf2b (general transcription factor IIB): enables, IEA; IBA; ISO
- Hnrnpf (heterogeneous nuclear ribonucleoprotein F): enables, IPI with Tbp PMID:10471789
- Gtf2a2 (general transcription factor 2A subunit 2): enables, IBA; ISO
- Rnf4 (ring finger protein 4): enables, IDA PMID:9710597
- Psmc1 (proteasome 26S subunit, ATPase 1): enables, IPI with RGD:68981 PMID:10526239
- Taf1 (TATA-box binding protein associated factor 1): enables, IEA; IBA; ISO
- Cand2 (cullin-associated and neddylation-dissociated 2 (putative)): enables, IDA PMID:10441524; ISO
- Psmc2 (proteasome 26S subunit, ATPase 2): enables, IPI with RGD:68981 PMID:10526239
- Btaf1 (B-TFIID TATA-box binding protein associated factor 1): enables, IEA
- Nkx2-1 (NK2 homeobox 1): enables, IPI with UniProtKB:P13393 PMID:9425125
- Cand1 (cullin-associated and neddylation-dissociated 1): enables, IDA PMID:8954946; IEA
- ENSRNOG00000064241: enables, IBA
- Psmc5 (proteasome 26S subunit, ATPase 5): enables, IPI with RGD:68981 PMID:10526239
- Dr1 (down-regulator of transcription 1): enables, IBA; ISO

Genes annotated directly: enables, ISO (10):
Ahr, Esr1, Gtf2a1, Naca, Nr3c1, Nr3c2, Ruvbl1, Taf11, Taf13, Thra

Genes annotated directly: enables, IEA; ISO (4):
Drap1, Ruvbl2, Utf1, Yeats2

Identifier: GO:0017025
Parent terms: is a general transcription initiation factor binding
